Relations of Homo sapiens H4C11 in curated interaction databases, through Pathway Commons (part 1 of 3)

H4C11 interacts with AAAS (BioGRID) [PMID 30804502]; AAR2 (BioGRID) [PMID 28515276]; AATF (BioGRID) [PMID 30804502, 31363146]; ABCC1 (BioGRID) [PMID 30804502]; ABCF2 (BioGRID) [PMID 30804502]; ABRAXAS1 (BioGRID) [PMID 30804502]; ACACB (IntAct/BioGRID) [PMID 28514442]; ACD (BioGRID) [PMID 30804502]; ACE (IntAct) [PMID 24502978]; ACE2 (BioGRID) [PMID 36057605]; ACIN1 (BioGRID) [PMID 30804502]; ACOT7 (IntAct) [PMID 24502978]; ACSBG1 (IntAct) [PMID 24502978]; ACSL3 (BioGRID) [PMID 30804502]; ACTA1 (BioGRID) [PMID 30804502]; ACTB (BioGRID) [PMID 30804502]; ACTG1 (BioGRID) [PMID 23160995, 30804502]; ACTL6A (BioGRID) [PMID 30804502]; ACTL8 (BioGRID) [PMID 30804502]; ACTN2 (IntAct/BioGRID) [PMID 25910212]; ACTR5 (IntAct/BioGRID) [PMID 27248496, 29643506, 30804502]; ACTR6 (BioGRID) [PMID 30804502]; ACTR8 (BioGRID) [PMID 27248496, 30804502]; ADAR (BioGRID) [PMID 30804502]; ADIPOQ (BIND) [PMID 15688037].
H4C11 interacts with ADNP (BioGRID) [PMID 30804502]; AFG1L (BIND) [PMID 15688035]; AFG2A (BioGRID) [PMID 30804502]; AFG2B (BioGRID) [PMID 30804502]; AFG3L2 (BioGRID) [PMID 30804502]; AGPAT2 (BioGRID) [PMID 30804502]; AGR2 (BioGRID) [PMID 30575818]; AHCTF1 (BioGRID) [PMID 30804502]; AHCYL1 (BioGRID) [PMID 35831314]; AHDC1 (BioGRID) [PMID 30804502]; AHNAK (BioGRID) [PMID 27248496, 30804502]; AHSA1 (IntAct) [PMID 24502978]; AIMP1 (BioGRID) [PMID 27248496]; AIMP2 (BioGRID) [PMID 30804502]; AKAP12 (BIND) [PMID 15688035]; AKAP8 (BioGRID) [PMID 30804502]; AKTIP (BioGRID) [PMID 27512140]; ALDH8A1 (BIND) [PMID 15688035]; ALYREF (BioGRID) [PMID 30804502]; ANAPC1 (BioGRID) [PMID 27248496, 30804502]; ANAPC10 (BioGRID) [PMID 30804502]; ANAPC15 (BioGRID) [PMID 30804502]; ANAPC16 (BioGRID) [PMID 30804502]; ANAPC2 (BioGRID) [PMID 30804502]; ANAPC5 (BioGRID) [PMID 30804502].
H4C11 interacts with ANAPC7 (BioGRID) [PMID 27248496, 30804502]; ANKRD11 (BioGRID) [PMID 30804502]; ANLN (BioGRID) [PMID 31586073]; ANP32A (BioGRID) [PMID 11163245, 15136563]; ANP32B (BioGRID) [PMID 18039846]; ANP32E (IntAct/BioGRID) [PMID 24463511, 27248496]; ANXA2 (BioGRID) [PMID 30804502]; AP2A1 (BioGRID) [PMID 30804502]; AP3B1 (BioGRID) [PMID 27248496]; APOBEC3C (BioGRID) [PMID 27248496]; APP (BioGRID) [PMID 21832049]; APTX (BioGRID) [PMID 30804502]; AR (BioGRID) [PMID 32814769]; ARAF (BioGRID) [PMID 29777862]; ARFIP1 (BioGRID) [PMID 22863883]; ARGLU1 (BioGRID) [PMID 30804502]; ARHGAP11A (BioGRID) [PMID 30804502]; ARHGAP24 (BioGRID) [PMID 36168627]; ARID1A (BioGRID) [PMID 27248496, 30804502]; ARID2 (BioGRID) [PMID 27248496]; ARID4A (BioGRID) [PMID 22247551, 30804502]; ARID4B (BioGRID) [PMID 30804502]; ARID5B (BioGRID) [PMID 30804502]; ARIH2 (BioGRID) [PMID 31253590]; ARL2 (BioGRID) [PMID 35844135].
H4C11 interacts with ARL6IP4 (BioGRID) [PMID 30804502]; ARL6IP6 (BioGRID) [PMID 30804502]; ARMC12 (BioGRID) [PMID 30026490]; ARNT (BioGRID) [PMID 30804502]; ARPC4 (BIND) [PMID 15688037]; ARRB1 (IntAct/BioGRID) [PMID 17620599]; ASB16 (BioGRID) [PMID 24337577]; ASB9 (BioGRID) [PMID 24337577]; ASF1A (BIND/IntAct/DIP/BioGRID) [PMID 15664198, 19862764, 20393127, 21724829, 22407294, 23075851 and 8 more]; ASF1B (IntAct/DIP/BioGRID) [PMID 20953179, 23075851, 24981860, 26167883, 28514442, 33961781 and 1 more]; ASH2L (BioGRID) [PMID 27248496, 30804502]; ASPH (BioGRID) [PMID 30804502]; ASXL1 (BioGRID) [PMID 36180891]; ASXL2 (BioGRID) [PMID 11742995, 17925393, 23431171, 26625199, 30804502, 36180891]; ASXL3 (BioGRID) [PMID 36180891]; ATAD2 (IntAct/BioGRID) [PMID 20855524, 24502978]; ATAD3A (BioGRID) [PMID 30804502]; ATAD5 (BioGRID) [PMID 27248496, 30804502]; ATF1 (BioGRID) [PMID 25192599, 30804502]; ATF2 (BioGRID) [PMID 30804502]; ATF3 (BioGRID) [PMID 30804502]; ATF7 (BioGRID) [PMID 30804502]; ATG5 (BioGRID) [PMID 33024031]; ATOH1 (IntAct) [PMID 25490446]; ATP1A1 (BioGRID) [PMID 27248496].
H4C11 interacts with ATP1A2 (IntAct/BioGRID) [PMID 28514442]; ATP1A4 (IntAct/BioGRID) [PMID 28514442]; ATP2A1 (IntAct/BioGRID) [PMID 28514442]; ATP2A2 (BioGRID) [PMID 30804502]; ATP5F1A (BioGRID) [PMID 30804502]; ATP5F1B (BioGRID) [PMID 30804502]; ATP5F1C (BioGRID) [PMID 30804502]; ATP5F1D (BioGRID) [PMID 30804502]; ATP5PD (BioGRID) [PMID 30804502]; ATP5PF (BioGRID) [PMID 30804502]; ATP5PO (BIND/BioGRID) [PMID 15345777, 30804502]; ATR (BioGRID) [PMID 30804502]; ATRX (IntAct/BioGRID) [PMID 23329831, 28514442, 30804502, 33961781]; ATXN7L2 (BioGRID) [PMID 30804502]; ATXN7L3 (BioGRID) [PMID 30804502]; AUP1 (BioGRID) [PMID 30804502]; AURKA (BioGRID) [PMID 30804502]; AURKB (BioGRID) [PMID 31586073]; BABAM1 (BioGRID) [PMID 30804502]; BABAM2 (BioGRID) [PMID 30804502]; BACH1 (BioGRID) [PMID 30804502]; BAG1 (BioGRID) [PMID 34428256]; BAG2 (BioGRID) [PMID 30804502]; BAGE3 (BIND) [PMID 15345777]; BANF1 (BioGRID) [PMID 30804502].
H4C11 interacts with BANP (BioGRID) [PMID 30804502]; BAP1 (BioGRID) [PMID 30804502, 35446349]; BARD1 (BioGRID) [PMID 30804502]; BASP1 (BioGRID) [PMID 27248496]; BAZ1A (BioGRID) [PMID 25533843, 27248496, 30804502]; BAZ1B (BioGRID) [PMID 30804502]; BAZ2A (BioGRID) [PMID 16085498, 30804502]; BAZ2B (BioGRID) [PMID 30804502]; BBX (BioGRID) [PMID 30804502]; BCAS2 (BioGRID) [PMID 30804502]; BCLAF1 (BioGRID) [PMID 30804502]; BCOR (BioGRID) [PMID 30804502]; BCORL1 (BioGRID) [PMID 30804502]; BEND3 (BioGRID) [PMID 30804502]; BHLHE40 (BioGRID) [PMID 30804502]; BIRC3 (BioGRID) [PMID 30948266]; BLM (BioGRID) [PMID 30804502]; BMAL1 (BioGRID) [PMID 30804502]; BMI1 (IntAct/BioGRID) [PMID 20601937, 24457600]; BPTF (IntAct/BioGRID) [PMID 21596426, 30804502]; BRCA1 (IntAct/BioGRID) [PMID 16628214, 30804502]; BRCC3 (BioGRID) [PMID 30804502]; BRD2 (BIND/IntAct/BioGRID) [PMID 14731392, 15688035, 17148447, 19766566, 20709061, 27248496 and 2 more]; BRD3 (BioGRID) [PMID 27248496, 30554943, 30804502]; BRD4 (IntAct/DIP/BioGRID) [PMID 12840145, 18500820, 19766566, 24361270, 24525235, 27248496 and 4 more].
H4C11 interacts with BRD7 (IntAct/BioGRID) [PMID 12489984, 27248496]; BRD8 (IntAct/BioGRID) [PMID 24463511, 30804502]; BRIX1 (BioGRID) [PMID 30804502]; BRMS1 (BioGRID) [PMID 30804502]; BRMS1L (BioGRID) [PMID 27248496, 30804502]; BRPF1 (IntAct) [PMID 25281266]; BRWD1 (BIND) [PMID 15345777]; BRWD3 (BioGRID) [PMID 31753913]; BTF3 (BioGRID) [PMID 33644029]; BTRC (BioGRID) [PMID 36199071]; BUB3 (BioGRID) [PMID 30804502]; BUD31 (BioGRID) [PMID 30804502]; C12orf43 (BioGRID) [PMID 30804502]; C14orf93 (BioGRID) [PMID 30804502]; C16orf87 (BioGRID) [PMID 30804502]; C17orf49 (BioGRID) [PMID 30804502]; C19orf53 (BioGRID) [PMID 30804502]; C1orf174 (BioGRID) [PMID 30804502]; C7orf50 (BioGRID) [PMID 30804502]; CABIN1 (BioGRID) [PMID 30804502]; CACNB3 (BIND) [PMID 15616580]; CACTIN (BioGRID) [PMID 30804502]; CAGE1 (BIND) [PMID 15688035]; CALM1 (BioGRID) [PMID 27248496, 30804502]; CALM2 (BioGRID) [PMID 27248496, 30804502].
H4C11 interacts with CALM3 (BioGRID) [PMID 27248496, 30804502]; CALR (BioGRID) [PMID 35831314]; CAMK2A (IntAct/BioGRID) [PMID 31980649]; CAMK2D (BioGRID) [PMID 27248496]; CAND1 (BioGRID) [PMID 21145461]; CARS1 (BioGRID) [PMID 22863883]; CASP8AP2 (BioGRID) [PMID 30804502]; CASZ1 (BioGRID) [PMID 30804502]; CBL (BioGRID) [PMID 36470425]; CBLL1 (BioGRID) [PMID 30804502]; CBX1 (IntAct/BioGRID) [PMID 21888893, 24981860, 27248496]; CBX2 (IntAct/BioGRID) [PMID 21282530]; CBX3 (IntAct/DIP/BioGRID) [PMID 14578449, 21531907, 21888893, 24981860, 27248496, 30804502]; CBX4 (BioGRID) [PMID 21282530, 30804502]; CBX5 (IntAct/DIP/BioGRID) [PMID 11336697, 15306854, 18404153, 21531907, 21888893, 24981860 and 3 more]; CBX6 (IntAct) [PMID 21282530]; CBX7 (BioGRID) [PMID 16537902]; CBX8 (IntAct/DIP/BioGRID) [PMID 21282530, 21531907, 30804502]; CCAR1 (BioGRID) [PMID 30804502]; CCAT1 (BioGRID) [PMID 34431227]; CCDC12 (BioGRID) [PMID 30804502]; CCDC14 (BIND) [PMID 15688037]; CCDC8 (BioGRID) [PMID 24711643]; CCDC86 (BioGRID) [PMID 27248496, 30804502]; CCN2 (BIND) [PMID 15688035].
H4C11 interacts with CCNA2 (BIND) [PMID 15616580]; CCNB2 (BioGRID) [PMID 30804502]; CCND2 (BIND) [PMID 15616580]; CCNF (BioGRID) [PMID 33729478, 36114006]; CCT2 (BioGRID) [PMID 27248496]; CD247 (IntAct) [PMID 24502978]; CD2BP2 (BioGRID) [PMID 30804502]; CDAN1 (BioGRID) [PMID 24981860]; CDC16 (BioGRID) [PMID 27248496, 30804502]; CDC23 (BioGRID) [PMID 27248496, 30804502]; CDC26 (BioGRID) [PMID 30804502]; CDC27 (BioGRID) [PMID 30804502]; CDC40 (BioGRID) [PMID 30804502]; CDC5L (BioGRID) [PMID 30804502]; CDC6 (BioGRID) [PMID 30804502]; CDC73 (BioGRID) [PMID 30804502]; CDCA2 (BioGRID) [PMID 30804502]; CDCA3 (BIND) [PMID 15616580]; CDCA5 (BioGRID) [PMID 30804502]; CDCA7L (BioGRID) [PMID 30804502]; CDK1 (BioGRID) [PMID 21840486]; CDK13 (BioGRID) [PMID 30804502]; CDK2 (BioGRID) [PMID 21840486]; CDK2AP1 (BioGRID) [PMID 30804502]; CDK4 (BIND) [PMID 15616580].
H4C11 interacts with CDK5RAP2 (BioGRID) [PMID 29162697]; CDK7 (BioGRID) [PMID 36042349]; CDK9 (BioGRID) [PMID 26209609]; CDKAL1 (BioGRID) [PMID 30804502]; CDKN1A (BIND) [PMID 15688035, 15710329, 15765097]; CDKN1B (BIND) [PMID 15616580]; CDY2A (IntAct/BioGRID) [PMID 24981860]; CDY2B (IntAct/BioGRID) [PMID 24981860]; CDYL (BioGRID) [PMID 30804502]; CEBPA (BioGRID) [PMID 30804502]; CEBPB (BioGRID) [PMID 30804502]; CEBPD (BioGRID) [PMID 30804502]; CEBPG (BioGRID) [PMID 30804502]; CEBPZ (BioGRID) [PMID 30804502]; CELF1 (BioGRID) [PMID 27248496, 30804502]; CENPA (IntAct/DIP/BioGRID) [PMID 15009096, 16622419, 19410544, 20080577, 20739937, 21478274 and 5 more]; CENPE (BIND) [PMID 15616580]; CENPF (BioGRID) [PMID 30804502]; CENPQ (IntAct/BioGRID) [PMID 26496610]; CENPS (BioGRID) [PMID 30804502]; CENPV (BioGRID) [PMID 30804502]; CENPX (BioGRID) [PMID 30804502]; CEP250 (BioGRID) [PMID 23443559]; CEP290 (BioGRID) [PMID 30804502]; CEP57 (BioGRID) [PMID 23443559].
H4C11 interacts with CERS2 (BioGRID) [PMID 30804502]; CETN2 (BioGRID) [PMID 27248496, 30804502]; CFAP298 (BIND) [PMID 15345777]; CFAP300 (IntAct/BioGRID) [PMID 30021884]; CFLAR (IntAct) [PMID 24502978]; CFTR (IntAct) [PMID 29924966, 36012204]; CGAS (BIND) [PMID 15688035]; CHAF1A (IntAct/BioGRID) [PMID 21724829, 22228774, 24981860, 28514442, 30804502, 33961781 and 1 more]; CHAF1B (IntAct/BioGRID) [PMID 21724829, 24981860, 28514442, 30804502, 33961781, 35831314]; CHAMP1 (IntAct/BioGRID) [PMID 24981860, 27248496, 30804502]; CHCHD1 (BioGRID) [PMID 32877691]; CHD1L (BioGRID) [PMID 30804502]; CHD2 (BioGRID) [PMID 30804502]; CHD3 (BioGRID) [PMID 27248496, 28977666, 30804502]; CHD4 (BioGRID) [PMID 28977666, 30804502, 32251276, 32744500]; CHD6 (BioGRID) [PMID 30804502]; CHD7 (BioGRID) [PMID 27248496, 30804502]; CHD8 (BioGRID) [PMID 27248496]; CHD9 (BioGRID) [PMID 27248496]; CHERP (BioGRID) [PMID 30804502]; CHMP4B (BioGRID) [PMID 31586073]; CHRAC1 (BioGRID) [PMID 30804502]; CHTOP (BioGRID) [PMID 30804502]; CIC (BioGRID) [PMID 29844126, 30804502]; CIITA (BIND) [PMID 15502823].
H4C11 interacts with CIT (BioGRID) [PMID 31586073]; CITED2 (BIND) [PMID 15688035]; CIZ1 (BioGRID) [PMID 30804502]; CKAP2 (BioGRID) [PMID 30804502]; CKAP4 (BioGRID) [PMID 30804502, 34079125]; CKAP5 (BioGRID) [PMID 30804502]; CLASP2 (BIND) [PMID 15688037]; CLASRP (BioGRID) [PMID 30804502]; CLN6 (BioGRID) [PMID 30804502]; CLOCK (BioGRID) [PMID 30804502]; CLU (BIND) [PMID 15765097]; CMAS (BioGRID) [PMID 30804502]; CMTR1 (BioGRID) [PMID 30320910]; CNGB3 (BIND) [PMID 15765097]; CNOT1 (BioGRID) [PMID 27248496]; CNR1 (BIND) [PMID 15688035]; COIL (BioGRID) [PMID 30804502]; COL23A1 (IntAct/BioGRID) [PMID 30021884]; COPA (BioGRID) [PMID 30804502]; COPB1 (BioGRID) [PMID 27248496]; COPE (BioGRID) [PMID 27248496]; COPRS (IntAct/BioGRID) [PMID 18404153]; COPS2 (BioGRID) [PMID 17339334]; COPS5 (BioGRID) [PMID 21145461]; COX5A (BioGRID) [PMID 30804502].
H4C11 interacts with CPSF1 (BioGRID) [PMID 30804502]; CPSF2 (BioGRID) [PMID 27248496, 30804502]; CPSF3 (BioGRID) [PMID 30804502]; CPSF4 (BioGRID) [PMID 30804502]; CPSF7 (BioGRID) [PMID 30804502]; CPT1A (BioGRID) [PMID 30804502]; CRB2 (BioGRID) [PMID 17190600]; CREB1 (BioGRID) [PMID 30804502]; CREB3L2 (BioGRID) [PMID 30804502]; CREBBP (IntAct/DIP/BioGRID) [PMID 10097092, 11163245, 12566391, 12665567, 14720327, 15005629 and 4 more]; CREM (BioGRID) [PMID 30804502]; CRY1 (IntAct) [PMID 23133559]; CRYZL1 (BIND) [PMID 15345777]; CSE1L (BioGRID) [PMID 27248496]; CSTF2 (BioGRID) [PMID 30804502]; CTAG2 (BIND) [PMID 15765097]; CTBP1 (IntAct) [PMID 31041561]; CTCF (BioGRID) [PMID 30804502]; CTDP1 (BioGRID) [PMID 35831314]; CTDSPL (BIND) [PMID 15688037]; CTDSPL2 (BioGRID) [PMID 30804502]; CTNNB1 (BioGRID) [PMID 27684187]; CTNNBL1 (BioGRID) [PMID 21385873]; CTR9 (BioGRID) [PMID 30804502]; CUL1 (BioGRID) [PMID 22863883, 30804502].
H4C11 interacts with CUL2 (BioGRID) [PMID 21145461]; CUL3 (BioGRID) [PMID 21145461, 35563538]; CUL4A (BioGRID) [PMID 30804502]; CUL4B (BioGRID) [PMID 28225217]; CUL5 (BioGRID) [PMID 21145461]; CUL7 (BioGRID) [PMID 24711643]; CUL9 (BioGRID) [PMID 33705438]; CUX1 (BioGRID) [PMID 27248496, 30804502]; CWC15 (BioGRID) [PMID 30804502]; CXCL10 (BIND) [PMID 15616580]; CXCL8 (BIND) [PMID 15616580]; CXXC1 (BioGRID) [PMID 18082152, 30804502]; CXXC5 (BioGRID) [PMID 30804502]; CYLD (BioGRID) [PMID 27591049]; CYP17A1 (IntAct) [PMID 22927646]; DAG1 (IntAct) [PMID 30914516]; DAXX (IntAct/DIP/BioGRID) [PMID 12140263, 19862764, 21724829, 23075851, 23142979, 24981860 and 6 more]; DBN1 (BioGRID) [PMID 27248496]; DCLRE1A (BioGRID) [PMID 30804502]; DCLRE1B (BioGRID) [PMID 30804502]; DCN (BIND) [PMID 15616580]; DCTN1 (BioGRID) [PMID 27248496]; DDA1 (BioGRID) [PMID 37689310]; DDB1 (IntAct/BioGRID) [PMID 27248496, 30804502, 31142837]; DDB2 (IntAct/BioGRID) [PMID 27248496, 30804502, 31142837].
H4C11 interacts with DDOST (BioGRID) [PMID 30804502]; DDRGK1 (BioGRID) [PMID 32807901]; DDX1 (BioGRID) [PMID 27248496]; DDX11 (BIND) [PMID 15616580]; DDX17 (BioGRID) [PMID 30804502]; DDX18 (BioGRID) [PMID 30804502]; DDX21 (BioGRID) [PMID 30804502]; DDX23 (BioGRID) [PMID 30804502]; DDX24 (BioGRID) [PMID 27248496, 30804502, 35864588]; DDX39B (BioGRID) [PMID 30804502]; DDX3X (IntAct/BioGRID) [PMID 22810585, 30804502]; DDX41 (BioGRID) [PMID 30804502]; DDX42 (BioGRID) [PMID 30804502]; DDX46 (BioGRID) [PMID 30804502]; DDX47 (BioGRID) [PMID 30804502]; DDX5 (BioGRID) [PMID 30804502]; DDX50 (BioGRID) [PMID 30804502]; DDX51 (BioGRID) [PMID 30804502]; DDX52 (BioGRID) [PMID 27248496, 30804502]; DDX54 (BioGRID) [PMID 30804502]; DDX56 (BioGRID) [PMID 30804502]; DEAF1 (BioGRID) [PMID 30804502]; DEK (IntAct/BioGRID) [PMID 12140263, 16696975, 30804502]; DENND3 (IntAct/BioGRID) [PMID 30021884]; DENND6A (BioGRID) [PMID 34079125].
H4C11 interacts with DENR (BioGRID) [PMID 27248496]; DERL1 (BioGRID) [PMID 28137758, 30804502]; DHCR24 (BioGRID) [PMID 30804502]; DHFR2 (BioGRID) [PMID 34079125]; DHX15 (BioGRID) [PMID 30804502]; DHX33 (BioGRID) [PMID 30804502]; DHX38 (BioGRID) [PMID 30804502]; DHX8 (BioGRID) [PMID 30804502]; DHX9 (IntAct/BioGRID) [PMID 24502978, 27248496, 30804502]; DIDO1 (BioGRID) [PMID 30804502]; DKC1 (BioGRID) [PMID 27248496, 30804502]; DLGAP5 (BioGRID) [PMID 30804502]; DMAP1 (IntAct/BioGRID) [PMID 24463511, 30804502]; DNAJA1 (BioGRID) [PMID 27248496, 30804502]; DNAJA2 (IntAct/BioGRID) [PMID 19862764, 27248496, 30804502]; DNAJA3 (BioGRID) [PMID 30804502]; DNAJC1 (BioGRID) [PMID 30804502]; DNAJC19 (BioGRID) [PMID 30804502]; DNAJC28 (BIND) [PMID 15345777]; DNAJC9 (BioGRID) [PMID 19862764, 27248496, 30804502, 33957083, 35271311]; DNASE1L3 (IntAct) [PMID 24502978]; DNHD1 (IntAct) [PMID 24502978]; DNM2 (BioGRID) [PMID 27248496]; DNMT1 (IntAct/BioGRID) [PMID 30021884, 30804502]; DNMT3L (BioGRID) [PMID 17687327].
H4C11 interacts with DNTTIP1 (BioGRID) [PMID 30804502]; DNTTIP2 (BioGRID) [PMID 12786946, 30804502]; DOCK5 (BioGRID) [PMID 30804502]; DPF2 (BioGRID) [PMID 28533407, 29429572]; DPF3 (IntAct) [PMID 18765789]; DPM1 (BioGRID) [PMID 30804502]; DPY30 (BioGRID) [PMID 27248496, 30804502]; DR1 (BioGRID) [PMID 30804502]; DSCAM (BIND) [PMID 15345777]; DSP (BioGRID) [PMID 30804502]; DST (BioGRID) [PMID 30804502]; DTX2 (IntAct/BioGRID) [PMID 30021884]; DTX3L (BioGRID) [PMID 19818714]; DYNC1I2 (BioGRID) [PMID 27248496]; DYNLL1 (BioGRID) [PMID 30804502]; DYRK1A (BioGRID) [PMID 10644696]; E2F6 (BioGRID) [PMID 30804502]; E4F1 (BioGRID) [PMID 30804502]; EBAG9 (BIND) [PMID 15765097]; EBNA1BP2 (BioGRID) [PMID 30804502]; ECT2 (BioGRID) [PMID 31586073]; EDC4 (BioGRID) [PMID 27248496]; EEA1 (BioGRID) [PMID 27248496]; EED (BioGRID) [PMID 24457600, 30804502]; EEF1A1 (BIND) [PMID 15688035].
H4C11 interacts with EEF1E1 (BioGRID) [PMID 30804502]; EEF1G (IntAct) [PMID 24502978]; EFTUD2 (BioGRID) [PMID 28515276, 30804502]; EGFR (IntAct) [PMID 24189400]; EHMT1 (BioGRID) [PMID 30804502, 33961781]; EHMT2 (BioGRID) [PMID 30804502, 33961781]; EI24 (BioGRID) [PMID 30804502]; EID1 (BioGRID) [PMID 11964378]; EIF3E (BioGRID) [PMID 27248496]; EIF3L (BioGRID) [PMID 35831314]; EIF4A3 (IntAct/BioGRID) [PMID 23084401, 27248496, 30804502]; EIF4B (BioGRID) [PMID 29228324]; EIF4G2 (BioGRID) [PMID 30804502]; EIF5A (IntAct) [PMID 24502978]; EIF6 (BioGRID) [PMID 30804502]; ELAVL1 (BioGRID) [PMID 30804502]; ELF2 (BioGRID) [PMID 30804502]; ELF4 (BioGRID) [PMID 30804502]; ELK4 (IntAct/BioGRID) [PMID 31980649]; ELOB (BioGRID) [PMID 30804502]; ELOC (BioGRID) [PMID 30804502]; ELOVL1 (BioGRID) [PMID 30804502]; ELP3 (BioGRID) [PMID 11818576]; EMD (BioGRID) [PMID 30804502]; EME1 (BioGRID) [PMID 30804502].
H4C11 interacts with EMSY (BioGRID) [PMID 30804502]; EMX2 (IntAct/BioGRID) [PMID 30021884]; ENO2 (BIND) [PMID 15616580]; ENPP2 (BIND) [PMID 15765097]; ENY2 (BioGRID) [PMID 30804502]; EP300 (BIND/BioGRID) [PMID 8945521, 10607594, 11163245, 11689053, 11689448, 11691934 and 33 more]; EP400 (IntAct/BioGRID) [PMID 24463511, 27248496, 30804502]; EPB41L2 (BioGRID) [PMID 27248496]; EPC1 (IntAct/BioGRID) [PMID 24463511, 30804502]; EPC2 (IntAct/BioGRID) [PMID 24463511, 30804502]; EPHA3 (BIND) [PMID 15688037]; EPN1 (BioGRID) [PMID 35271311]; EPOP (BioGRID) [PMID 30804502]; EPPK1 (BioGRID) [PMID 27248496]; EPRS1 (BioGRID) [PMID 27248496, 30804502]; EPS15 (BioGRID) [PMID 19380743]; ERC1 (BIND) [PMID 15616580]; ERCC6 (BioGRID) [PMID 11003660]; ERF (BioGRID) [PMID 30804502]; ERH (BioGRID) [PMID 27248496, 30804502]; ESCO1 (BioGRID) [PMID 30804502]; ESR2 (IntAct/BioGRID) [PMID 21182203, 21951318]; ESYT2 (BioGRID) [PMID 30804502]; ETAA1 (IntAct/BioGRID) [PMID 26496610]; EVA1C (BIND) [PMID 15345777].
H4C11 interacts with EWSR1 (IntAct/BioGRID) [PMID 24502978, 30804502]; EXO1 (BioGRID) [PMID 30804502, 32966758]; EXOC2 (BioGRID) [PMID 27248496]; EXOC3 (BioGRID) [PMID 27248496]; EXOC4 (BioGRID) [PMID 27248496]; EXOC7 (BioGRID) [PMID 27248496]; EXOSC1 (BioGRID) [PMID 30804502]; EXOSC10 (BioGRID) [PMID 30804502]; EXOSC2 (BioGRID) [PMID 30804502]; EXOSC3 (BioGRID) [PMID 30804502]; EXOSC4 (BioGRID) [PMID 30804502]; EXOSC6 (BioGRID) [PMID 30804502]; EXT1 (BIND) [PMID 15765097]; EYA4 (BioGRID) [PMID 30804502]; EZH2 (BioGRID) [PMID 24457600, 27248496, 30804502, 36517590]; EZR (BIND) [PMID 15688035]; FA2H (BioGRID) [PMID 30804502]; FAAP24 (BioGRID) [PMID 30804502]; FADS1 (BioGRID) [PMID 30804502]; FAF1 (BioGRID) [PMID 22863883]; FANCA (BioGRID) [PMID 30804502]; FANCD2 (BioGRID) [PMID 22828868, 31180492]; FANCM (BioGRID) [PMID 30804502]; FAU (BioGRID) [PMID 30804502]; FBL (BioGRID) [PMID 27248496, 30804502].
H4C11 interacts with FBP1 (BioGRID) [PMID 32041737]; FBXL6 (BioGRID) [PMID 30804502]; FBXO11 (BioGRID) [PMID 30804502]; FBXO28 (BioGRID) [PMID 30804502]; FBXO6 (BioGRID) [PMID 22268729]; FBXO8 (BIND) [PMID 15616580]; FBXW7 (BioGRID) [PMID 33658012]; FEN1 (DIP) [PMID 26751069]; FGF2 (BIND) [PMID 15616580]; FGFR1 (BIND) [PMID 15765097]; FH (IntAct/DIP/BioGRID) [PMID 26237645]; FHIT (BIND) [PMID 15688037]; FHL2 (BioGRID) [PMID 30804502]; FIP1L1 (BioGRID) [PMID 30804502]; FIZ1 (BioGRID) [PMID 30804502]; FKBP11 (BioGRID) [PMID 30804502]; FKBP14 (IntAct/BioGRID) [PMID 19862764]; FLYWCH1 (BioGRID) [PMID 30804502]; FMR1 (BioGRID) [PMID 30804502]; FN1 (BioGRID) [PMID 19738201]; FNBP4 (BioGRID) [PMID 30804502]; FNDC3A (BioGRID) [PMID 32963011]; FOLR1 (BioGRID) [PMID 34185411]; FOS (BioGRID) [PMID 30804502]; FOSL1 (BioGRID) [PMID 30804502].
H4C11 interacts with FOSL2 (BioGRID) [PMID 30804502]; FOXC1 (BioGRID) [PMID 30804502]; FOXK1 (BioGRID) [PMID 30804502]; FOXK2 (BioGRID) [PMID 30804502]; FOXL2 (BioGRID) [PMID 30804502]; FOXO1 (BioGRID) [PMID 36964488]; FOXO3 (BIND) [PMID 15688035]; FOXP4 (BIND) [PMID 15688035]; FRG1 (BioGRID) [PMID 30804502]; FTSJ3 (BioGRID) [PMID 30804502]; FUBP3 (BioGRID) [PMID 30804502]; FUS (IntAct/BioGRID) [PMID 25192599, 27460707, 30804502]; FYTTD1 (BioGRID) [PMID 30804502]; G2E3 (BioGRID) [PMID 30804502]; GABARAP (IntAct) [PMID 20562859]; GABARAPL1 (IntAct) [PMID 20562859]; GABARAPL2 (IntAct) [PMID 20562859]; GAP43 (BIND/BioGRID) [PMID 15688037, 33961781]; GAPDH (BIND/IntAct) [PMID 15616580, 25417112]; GAR1 (BioGRID) [PMID 30804502]; GARS1 (BioGRID) [PMID 22863883]; GART (BIND) [PMID 15345777]; GATA2 (BioGRID) [PMID 30804502]; GATA6 (BioGRID) [PMID 30804502]; GATAD1 (BioGRID) [PMID 30804502].
H4C11 interacts with GATAD2A (BioGRID) [PMID 16415179, 30804502]; GATAD2B (BioGRID) [PMID 16415179, 30804502]; GCG (BioGRID) [PMID 30713523]; GET1 (BIND) [PMID 15345777]; GFPT1 (BioGRID) [PMID 22863883]; GJA1 (BIND) [PMID 15688035]; GJB1 (BIND) [PMID 15616580]; GLDC (BioGRID) [PMID 34244482]; GLI1 (IntAct) [PMID 25490446]; GLYR1 (BioGRID) [PMID 30804502]; GNAS (BioGRID) [PMID 33961781]; GNB2 (BioGRID) [PMID 23326349]; GNL3 (BioGRID) [PMID 30804502]; GOSR1 (BioGRID) [PMID 30804502]; GPATCH1 (BioGRID) [PMID 30804502]; GPATCH4 (BioGRID) [PMID 30804502]; GPATCH8 (BioGRID) [PMID 30804502]; GPS2 (BioGRID) [PMID 30804502]; GRB2 (IntAct/BioGRID) [PMID 12577067, 19380743, 31980649]; GRWD1 (BioGRID) [PMID 30804502]; GSG1 (BIND) [PMID 15616580]; GSK3A (IntAct/BioGRID) [PMID 30824926]; GSK3B (IntAct/BioGRID) [PMID 30824926]; GSTP1 (BIND) [PMID 15765097]; GTF2E2 (BIND) [PMID 15765097].
H4C11 interacts with GTF2I (BioGRID) [PMID 27248496, 30804502]; GTF2IRD1 (BioGRID) [PMID 30804502]; GTF3C1 (BioGRID) [PMID 27248496, 30804502]; GTF3C2 (BioGRID) [PMID 30804502]; GTF3C3 (BioGRID) [PMID 27248496]; GTF3C4 (BioGRID) [PMID 27248496, 30804502]; GTF3C5 (BioGRID) [PMID 30804502]; GTPBP4 (BioGRID) [PMID 30804502]; H1-0 (BioGRID) [PMID 30804502, 35271311]; H1-1 (IntAct/BioGRID) [PMID 30021884]; H1-10 (BioGRID) [PMID 30804502]; H1-2 (IntAct/BioGRID) [PMID 27248496, 30021884, 30804502]; H1-4 (IntAct/BioGRID) [PMID 17540172, 30804502]; H1-5 (IntAct/BioGRID) [PMID 30021884, 30804502]; H1-6 (BioGRID) [PMID 30804502]; H2AC1 (IntAct) [PMID 27992841]; H2AC11 (IntAct/BioGRID) [PMID 24463511, 33961781]; H2AC12 (IntAct/DIP) [PMID 26237645, 30021884]; H2AC13 (IntAct/BioGRID) [PMID 24463511, 33961781]; H2AC14 (IntAct/BioGRID) [PMID 30021884]; H2AC15 (IntAct/BioGRID) [PMID 24463511, 33961781]; H2AC16 (IntAct/BioGRID) [PMID 24463511, 33961781]; H2AC17 (IntAct/BioGRID) [PMID 24463511, 33961781]; H2AC18 (BioGRID) [PMID 27248496]; H2AC19 (BioGRID) [PMID 27248496].
H4C11 interacts with H2AC20 (BioGRID) [PMID 8598932, 14578449, 22467210, 33961781]; H2AC21 (IntAct/BioGRID) [PMID 27248496, 30021884, 33961781]; H2AC25 (BioGRID) [PMID 30804502]; H2AC4 (IntAct/DIP/BioGRID) [PMID 20498094, 21743476, 27248496, 29643506, 30021884, 30287617 and 3 more]; H2AC6 (BIND) [PMID 15688035]; H2AC7 (IntAct/BioGRID) [PMID 27992841, 30804502]; H2AC8 (IntAct/DIP/BioGRID) [PMID 20498094, 21743476, 27248496, 29643506, 30021884, 30287617 and 3 more]; H2AX (IntAct/BioGRID) [PMID 16522924, 18285460, 20000738, 20224553, 24981860, 26095369 and 5 more]; H2AZ1 (BIND/IntAct/DIP/BioGRID) [PMID 11101893, 22493515, 24463511, 26237645, 27248496, 35271311]; H2AZ2 (IntAct/BioGRID) [PMID 24502978, 30804502]; H2BC1 (IntAct) [PMID 27992841]; H2BC10 (IntAct/DIP/BioGRID) [PMID 24463511, 26237645, 27992841, 34079125]; H2BC11 (BIND/IntAct/DIP/BioGRID) [PMID 15688035, 20498094, 21743476, 24981860, 27248496, 29643506 and 3 more]; H2BC12 (BioGRID) [PMID 27248496, 30804502]; H2BC12L (IntAct/BioGRID) [PMID 30021884]; H2BC13 (BIND/IntAct/BioGRID) [PMID 15688035, 30021884]; H2BC14 (IntAct/BioGRID) [PMID 30021884, 30804502, 35831314]; H2BC15 (BioGRID) [PMID 30804502]; H2BC17 (BioGRID) [PMID 27248496, 33961781]; H2BC18 (IntAct/BioGRID) [PMID 30021884]; H2BC20P (IntAct/BioGRID) [PMID 30021884]; H2BC21 (IntAct/BioGRID) [PMID 14578449, 30021884, 35271311]; H2BC3 (DIP/BioGRID) [PMID 25533843, 26237645, 27248496, 35938192]; H2BC4 (IntAct/DIP/BioGRID) [PMID 24463511, 26237645, 27992841, 34079125]; H2BC5 (IntAct/BioGRID) [PMID 27248496, 30021884, 30804502, 33961781].
H4C11 interacts with H2BC6 (IntAct/DIP/BioGRID) [PMID 24463511, 26237645, 27992841, 34079125]; H2BC7 (IntAct/DIP/BioGRID) [PMID 24463511, 26237645, 27992841, 34079125]; H2BC8 (IntAct/DIP/BioGRID) [PMID 24463511, 26237645, 27992841, 34079125]; H2BC9 (IntAct/BioGRID) [PMID 30021884, 30804502]; H3-3A (IntAct/DIP/BioGRID) [PMID 14718166, 21596426, 21724829, 23075851, 23142979, 24183680 and 8 more]; H3-3B (IntAct/DIP/BioGRID) [PMID 14718166, 21596426, 21724829, 23075851, 23142979, 24183680 and 8 more]; H3-4 (IntAct/DIP/BioGRID) [PMID 20498094, 20953179, 30021884]; H3-7 (BioGRID) [PMID 30021884, 33961781]; H3C1 (IntAct/DIP/BioGRID) [PMID 8598932, 12079350, 14578449, 14718166, 16622419, 18571423 and 25 more]; H3C10 (IntAct/DIP/BioGRID) [PMID 8598932, 12079350, 14578449, 14718166, 16622419, 18571423 and 25 more]; H3C11 (IntAct/DIP/BioGRID) [PMID 8598932, 12079350, 14578449, 14718166, 16622419, 18571423 and 25 more]; H3C12 (IntAct/DIP/BioGRID) [PMID 8598932, 12079350, 14578449, 14718166, 16622419, 18571423 and 25 more]; H3C13 (IntAct/DIP/BioGRID) [PMID 21596426, 23075851, 26167883, 27248496, 29104064, 30021884 and 1 more]; H3C14 (IntAct/DIP/BioGRID) [PMID 21596426, 23075851, 26167883, 27248496, 29104064, 30021884 and 1 more]; H3C15 (IntAct/DIP/BioGRID) [PMID 21596426, 23075851, 26167883, 27248496, 29104064, 30021884 and 1 more]; H3C2 (IntAct/DIP/BioGRID) [PMID 8598932, 12079350, 14578449, 14718166, 16622419, 18571423 and 25 more]; H3C3 (IntAct/DIP/BioGRID) [PMID 8598932, 12079350, 14578449, 14718166, 16622419, 18571423 and 25 more]; H3C4 (IntAct/DIP/BioGRID) [PMID 8598932, 12079350, 14578449, 14718166, 16622419, 18571423 and 25 more]; H3C6 (IntAct/DIP/BioGRID) [PMID 8598932, 12079350, 14578449, 14718166, 16622419, 18571423 and 25 more]; H3C7 (IntAct/DIP/BioGRID) [PMID 8598932, 12079350, 14578449, 14718166, 16622419, 18571423 and 25 more]; H3C8 (IntAct/DIP/BioGRID) [PMID 8598932, 12079350, 14578449, 14718166, 16622419, 18571423 and 25 more]; HADHA (BioGRID) [PMID 27248496, 30804502]; HADHB (BioGRID) [PMID 30804502]; HAT1 (IntAct/DIP/BioGRID) [PMID 9427644, 19862764, 22228774, 22615379, 28514442, 29104064 and 2 more]; HCFC1 (BioGRID) [PMID 30804502].
H4C11 interacts with HCFC2 (BioGRID) [PMID 30804502]; HDAC1 (IntAct/DIP/BioGRID) [PMID 10220385, 14578449, 21531907, 21983900, 24722339, 26496610 and 2 more]; HDAC2 (IntAct/DIP/BioGRID) [PMID 12140263, 12626569, 21531907, 24722339, 30804502, 35271311]; HDAC3 (BioGRID) [PMID 15832170, 24722339, 30804502]; HDAC4 (IntAct) [PMID 10220385]; HDAC5 (IntAct/BioGRID) [PMID 10220385, 21081666]; HDAC6 (IntAct/BioGRID) [PMID 10220385, 21090589, 35676659]; HDAC7 (BIND) [PMID 15616580]; HDAC8 (BioGRID) [PMID 10926844, 21499270]; HDAC9 (BioGRID) [PMID 12590135]; HDGF (IntAct/BioGRID) [PMID 21907836]; HDGFL2 (BioGRID) [PMID 30804502]; HEATR1 (BioGRID) [PMID 30804502]; HELLS (BioGRID) [PMID 30804502]; HELQ (IntAct/BioGRID) [PMID 24981860]; HERPUD1 (BIND) [PMID 15765097]; HERPUD2 (BioGRID) [PMID 20943666]; HES5 (IntAct) [PMID 25490446]; HES7 (BioGRID) [PMID 30804502]; HESX1 (BIND) [PMID 15688037]; HEXIM1 (BioGRID) [PMID 29845934]; HEY1 (BIND) [PMID 15765097]; HIF1A (BioGRID) [PMID 27320910, 30804502]; HIGD1A (BioGRID) [PMID 30804502]; HIRA (BioGRID) [PMID 21724829, 30804502, 33961781].